MIRLET7A2 (Homo sapiens): relations recorded in curated interaction databases

MIRLET7A2 interacts with AIMP1 (BioGRID) [PMID 28431233]; AIMP2 (BioGRID) [PMID 28431233]; APOBEC3B (BioGRID) [PMID 28431233]; AQR (BioGRID) [PMID 28431233]; ATF1 (BioGRID) [PMID 28431233]; ATXN2L (BioGRID) [PMID 28431233]; C1QBP (BioGRID) [PMID 28431233]; CDC40 (BioGRID) [PMID 28431233]; CDC5L (BioGRID) [PMID 28431233]; CHERP (BioGRID) [PMID 28431233]; DARS1 (BioGRID) [PMID 28431233]; DDX1 (BioGRID) [PMID 28431233]; DDX21 (BioGRID) [PMID 28431233]; DDX23 (BioGRID) [PMID 28431233]; DDX3X (BioGRID) [PMID 28431233]; DHX36 (BioGRID) [PMID 28431233]; EIF2AK2 (BioGRID) [PMID 28431233]; EPRS1 (BioGRID) [PMID 28431233]; ERAL1 (BioGRID) [PMID 28431233]; ESRP1 (BioGRID) [PMID 28431233]; FAM98A (BioGRID) [PMID 28431233]; FAM98B (BioGRID) [PMID 28431233]; FUS (BioGRID) [PMID 28431233]; G3BP2 (BioGRID) [PMID 28431233]; GRSF1 (BioGRID) [PMID 28431233].
MIRLET7A2 interacts with HNRNPA0 (BioGRID) [PMID 28431233]; HNRNPA1 (BioGRID) [PMID 28431233]; HNRNPA2B1 (BioGRID) [PMID 28431233]; HNRNPA3 (BioGRID) [PMID 28431233]; HNRNPF (BioGRID) [PMID 28431233]; HNRNPH1 (BioGRID) [PMID 28431233]; HNRNPH2 (BioGRID) [PMID 28431233]; HNRNPH3 (BioGRID) [PMID 28431233]; HNRNPK (BioGRID) [PMID 28431233]; HNRNPL (BioGRID) [PMID 28431233]; HNRNPM (BioGRID) [PMID 28431233]; HNRNPR (BioGRID) [PMID 28431233]; IARS1 (BioGRID) [PMID 28431233]; IGF2BP1 (BioGRID) [PMID 28431233]; IGF2BP2 (BioGRID) [PMID 28431233]; IGF2BP3 (BioGRID) [PMID 28431233]; KARS1 (BioGRID) [PMID 28431233]; LARS1 (BioGRID) [PMID 28431233]; LIN28A (BioGRID) [PMID 28431233]; LIN28B (BioGRID) [PMID 28431233]; LRPPRC (BioGRID) [PMID 28431233]; MARS1 (BioGRID) [PMID 28431233]; MATR3 (BioGRID) [PMID 28431233]; MSI1 (BioGRID) [PMID 28431233]; MSI2 (BioGRID) [PMID 28431233].
MIRLET7A2 interacts with NOL6 (BioGRID) [PMID 28431233]; NONO (BioGRID) [PMID 28431233]; NUDT16L1 (BioGRID) [PMID 28431233]; NUDT21 (BioGRID) [PMID 28431233]; NUFIP2 (BioGRID) [PMID 28431233]; P3H1 (BioGRID) [PMID 28431233]; PDCD11 (BioGRID) [PMID 28431233]; PGAM5 (BioGRID) [PMID 28431233]; PLOD1 (BioGRID) [PMID 28431233]; PLRG1 (BioGRID) [PMID 28431233]; PRMT1 (BioGRID) [PMID 28431233]; PTBP1 (BioGRID) [PMID 28431233]; PTCD3 (BioGRID) [PMID 28431233]; PUM1 (BioGRID) [PMID 28431233]; PUM2 (BioGRID) [PMID 28431233]; QARS1 (BioGRID) [PMID 28431233]; RARS1 (BioGRID) [PMID 28431233]; RBM14 (BioGRID) [PMID 28431233]; RBM14-RBM4 (BioGRID) [PMID 28431233]; RBM17 (BioGRID) [PMID 28431233]; RBM4 (BioGRID) [PMID 28431233]; RTCB (BioGRID) [PMID 28431233]; SAFB (BioGRID) [PMID 28431233]; SF3A1 (BioGRID) [PMID 28431233]; SF3A3 (BioGRID) [PMID 28431233].
MIRLET7A2 interacts with SF3B1 (BioGRID) [PMID 28431233]; SF3B2 (BioGRID) [PMID 28431233]; SF3B3 (BioGRID) [PMID 28431233]; SF3B4 (BioGRID) [PMID 28431233]; SFPQ (BioGRID) [PMID 28431233]; SPOUT1 (BioGRID) [PMID 28431233]; STRBP (BioGRID) [PMID 28431233]; SUGP2 (BioGRID) [PMID 28431233]; SYMPK (BioGRID) [PMID 28431233]; SYNCRIP (BioGRID) [PMID 28431233]; TAF15 (BioGRID) [PMID 28431233]; TRA2A (BioGRID) [PMID 28431233]; TRA2B (BioGRID) [PMID 28431233]; TUT4 (BioGRID) [PMID 28431233]; TUT7 (BioGRID) [PMID 28431233]; U2SURP (BioGRID) [PMID 28431233]; UPF1 (BioGRID) [PMID 28431233]; UTP20 (BioGRID) [PMID 28431233]; YBX1 (BioGRID) [PMID 28431233]; YBX2 (BioGRID) [PMID 28431233]; YBX3 (BioGRID) [PMID 28431233]; ZFR (BioGRID) [PMID 28431233].